Organism: Homo sapiens
Source: Harmonizome dataset PFOCR Pathway Figure Associations 2024
Set type: pathway
Association: protein-pathway associations extracted from figures in published literature
Measurement: association by literature curation

Genes (23):
- C2 (complement C2)
- CASP1 (caspase 1)
- CD14 (CD14 molecule)
- CD74 (CD74 molecule)
- CDA (cytidine deaminase)
- CYBB (cytochrome b-245 beta chain)
- FAS (Fas cell surface death receptor)
- FTH1 (ferritin heavy chain 1)
- HIPK2 (homeodomain interacting protein kinase 2)
- HPSE (heparanase)
- ICOS (inducible T cell costimulator)
- IFITM2 (interferon induced transmembrane protein 2)
- IFNG (interferon gamma)
- IL18 (interleukin 18)
- LCP2 (lymphocyte cytosolic protein 2)
- PPM1A (protein phosphatase, Mg2+/Mn2+ dependent 1A)
- PSME2 (proteasome activator subunit 2)
- PTAFR (platelet activating factor receptor)
- REL (REL proto-oncogene, NF-kB subunit)
- RELA (RELA proto-oncogene, NF-kB subunit)
- TAP2 (transporter 2, ATP binding cassette subfamily B member)
- TLR2 (toll like receptor 2)
- TNF (tumor necrosis factor)

Gene list: PMC1594921__F5
Presymptomatic and symptomatic infections including the inflammatory cytokines TNFA, IFNG, and ILB (Pathway Figure Optical Character Recognition, )
Study: PMC1594921
Link: https://pfocr.wikipathways.org/figures/PMC1594921__F5.html
